Organism: Mus musculus
Source: singleCellBase
Tissue: Embryos

Markers, PMID 30787436 (3):
- Meox1 (mesenchyme homeobox 1)
- Tbx1 (T-box 1)
- Tcf15 (transcription factor 15)

Cell type: Paraxial mesoderm, Embryos
Papers: A single-cell molecular map of Mouse gastrulation and early organogenesis
